Niemann-Pick disease type C2
Homo sapiens, Rat Genome Database disease ontology annotations

A Niemann-Pick disease that has material basis in an autosomal recessive mutation of the NPC2 gene on chromosome 14q24.3.

Identifier: DOID:0070114
Synonyms: Niemann-Pick disease C2; NPC2; NPC2-RELATED CONDITION
Parent terms: is a Niemann-Pick disease
Evidence codes: EXP inferred from experiment; IAGP association of genotype and phenotype

Genes annotated directly (2):
- NPC1 (NPC intracellular cholesterol transporter 1): IAGP from ClinVar PMID:25741868
- NPC2 (NPC intracellular cholesterol transporter 2): EXP from CTD; IAGP from ClinVar; IAGP from OMIM; 15 more
